# OSBPL1A

Organism: Homo sapiens
Source: miEAA, NPInter mature

microRNAs (33):
- hsa-miR-103a-2-5p
- hsa-miR-4329
- hsa-miR-4251
- hsa-miR-302b-3p
- hsa-miR-580-3p
- hsa-miR-302a-3p
- hsa-miR-3149
- hsa-miR-381-3p
- hsa-miR-577
- hsa-miR-3120-3p
- hsa-miR-675-3p
- hsa-miR-300
- hsa-miR-181d-5p
- hsa-miR-372-3p
- hsa-miR-548c-3p
- hsa-miR-2277-3p
- hsa-miR-181b-5p
- hsa-miR-586
- hsa-miR-138-2-3p
- hsa-miR-181c-3p
- hsa-miR-107
- hsa-miR-500a-3p
- hsa-miR-4262
- hsa-miR-543
- hsa-miR-3168
- hsa-miR-4266
- hsa-miR-765
- hsa-miR-302d-3p
- hsa-miR-338-3p
- hsa-miR-181a-3p
- hsa-miR-3123
- hsa-miR-643
- hsa-miR-498-5p
